Phenotype: pair rule phenotype
Species: Drosophila melanogaster
Database: FlyBase phenotype annotations (phenotypic class, or the anatomical structure affected)
Description: Embryonic/larval segmentation phenotype that is the complete or partial loss of alternate segments or parasegments.
Identifier: FBcv:0000699
Parent terms: is a embryonic/larval segmentation phenotype
Aspect: phenotypic class

Genes whose perturbation gives this phenotype (16):
- en (engrailed): en<unspecified>; en<unspecified> (embryonic stage, recessive)
- eve (even skipped): eve<hs.PS> (heat sensitive) PMID:11245576; eve<unspecified> (embryonic stage, recessive); eve<1> PMID:11245576; 2 more
- exd (extradenticle): exd<1> (embryonic stage) PMID:1976570; exd<1> (ventral) PMID:1976570
- ftz (fushi tarazu): ftz<YPWM.hs> (heat sensitive); ftz<NTS.hs> (heat sensitive); ftz<hs.PS> (heat sensitive) PMID:11245576; 8 more
- ftz-f1 (ftz transcription factor 1): ftz-f1<3L-61-39> (maternal effect); ftz-f1<3L-202-32> (maternal effect); ftz-f1<3L-150-38> (maternal effect); 7 more
- gsb (gooseberry): gsb<hs.PBH> (embryonic stage) PMID:7906390
- gsb-n (gooseberry-neuro): gsb-n<hs.P> (embryonic stage) PMID:7906390
- HDAC1 (Histone deacetylase 1): HDAC1<04556> (embryonic stage, germline clone, recessive) PMID:10485845; HDAC1<04556> (maternal effect) PMID:8978055; HDAC1<04556> PMID:9549054; 3 more
- hry (hairy): hry<08247> PMID:8978055; hry<30> PMID:9524128; hry<27> PMID:2612375; 16 more
- lilli (lilliputian): lilli<XS575> (germline clone) PMID:11171404
- odd (odd skipped): odd<hs.PS> PMID:9806933; odd<unspecified> (embryonic stage, recessive)
- opa (odd paired): opa<unspecified> (embryonic stage, recessive); opa<rSS> (embryonic stage) PMID:21857973
- prd (paired): prd<hs.PL> (embryonic stage) PMID:7906390; prd<unspecified> (embryonic stage, recessive)
- pygo (pygopus): pygo<F66> (maternal effect) PMID:12163411; pygo<F15> (maternal effect) PMID:12163411
- run (runt): run<hs.PT> (heat sensitive) PMID:7915670; run<28> (embryonic stage) PMID:3996753; run<hs.PT> (embryonic stage, heat sensitive) PMID:7915670; 2 more
- Stat92E (Signal-transducer and activator of transcription protein at 92E): Stat92E<HJ> PMID:8608596; Stat92E<HJ> PMID:8650180
